Phenotype: Coarctation of aorta
Species: Homo sapiens
Database: Human Phenotype Ontology gene annotations
Description: Coarctation of the aorta is a narrowing or constriction of a segment of the aorta.
Identifier: HP:0001680
Synonyms: Aortic coarctation; Coarctation of the aorta; Narrowing of aorta; Narrowing of the aorta
Parent terms: is a Abnormal aortic morphology
Child terms with annotated genes: Coarctation of the descending aortic arch (5)

Genes with this phenotype in their diseases (159):
- FOXF1: alveolar capillary dysplasia with misalignment of pulmonary veins (OMIM:265380, 3/37)
- SIX3: Septopreoptic holoprosencephaly (ORPHA:280195, occasional)
- FANCB: Fanconi anemia complementation group B (OMIM:300514, 1/6)
- DLL1 (delta like canonical Notch ligand 1): Septopreoptic holoprosencephaly (ORPHA:280195, occasional)
- SMARCA2: intellectual disability-sparse hair-brachydactyly syndrome (OMIM:601358, 1/3)
- CRIPTO: Septopreoptic holoprosencephaly (ORPHA:280195, occasional)
- TGIF1: Septopreoptic holoprosencephaly (ORPHA:280195, occasional)
- PTCH1: Septopreoptic holoprosencephaly (ORPHA:280195, occasional)
- MYH7: dilated cardiomyopathy 1S (OMIM:613426, occasional)
- NF1 (neurofibromin 1): neurofibromatosis type 1 (OMIM:162200, 1/118); 17q11 microdeletion syndrome (ORPHA:97685, occasional)
- NKX2-6: conotruncal heart malformations (OMIM:217095)
- CBL: Noonan syndrome (ORPHA:648, occasional)
- PTPN11: Noonan syndrome (ORPHA:648, occasional); Noonan syndrome 1 (OMIM:163950)
- SRY: 45,X/46,XY mixed gonadal dysgenesis (ORPHA:1772, occasional)
- TSR2: Diamond-Blackfan anemia (ORPHA:124, very rare)
- ADK: adenosine kinase deficiency (OMIM:614300, 1/6)
- KRAS: Encephalocraniocutaneous lipomatosis (ORPHA:2396, occasional); linear nevus sebaceous syndrome (OMIM:163200); Noonan syndrome (ORPHA:648, occasional); 1 more
- MRAS: Noonan syndrome (ORPHA:648, occasional)
- RPL18: Diamond-Blackfan anemia (ORPHA:124, very rare)
- RAF1: Noonan syndrome (ORPHA:648, occasional)
- RPS17: Diamond-Blackfan anemia (ORPHA:124, very rare)
- DYNC2LI1: short-rib thoracic dysplasia 15 with polydactyly (OMIM:617088)
- SMAD6: aortic valve disease 2 (OMIM:614823, 1/2); Familial bicuspid aortic valve (ORPHA:402075, very frequent)
- GJA8: chromosome 1q21.1 deletion syndrome (OMIM:612474, 1/21)
- FGF8: Septopreoptic holoprosencephaly (ORPHA:280195, occasional)
- EHMT1 (euchromatic histone lysine methyltransferase 1): Kleefstra syndrome due to 9q34 microdeletion (ORPHA:96147, occasional)
- MMP14: Multicentric osteolysis-nodulosis-arthropathy spectrum (ORPHA:371428, occasional)
- CREBBP: Rubinstein-Taybi syndrome due to 16p13.3 microdeletion (ORPHA:353281, very rare); Rubinstein-Taybi syndrome due to CREBBP mutations (OMIM:180849, 1/5); Rubinstein-Taybi syndrome due to CREBBP mutations (ORPHA:353277, very rare)
- TELO2: TELO2-related intellectual disability-neurodevelopmental disorder (OMIM:616954, 1/6)
- ADA2: Diamond-Blackfan anemia (ORPHA:124, very rare)
- RPS28: Diamond-Blackfan anemia (ORPHA:124, very rare)
- SUCLG1: Fatal infantile lactic acidosis with methylmalonic aciduria (ORPHA:17, very rare)
- TRIP13: Mosaic variegated aneuploidy syndrome (ORPHA:1052, occasional)
- OSGEP: Galloway-Mowat syndrome 3 (OMIM:617729, 1/2)
- PTH1R: Blomstrand lethal chondrodysplasia (ORPHA:50945, occasional)
- NAA60: basal ganglia calcification, idiopathic, 9, autosomal recessive (OMIM:620786, 1/10)
- CDH2: agenesis of corpus callosum, cardiac, ocular, and genital syndrome (OMIM:618929, 2/9)
- STIL: Septopreoptic holoprosencephaly (ORPHA:280195, occasional)
- LRPPRC: congenital lactic acidosis, Saguenay-Lac-Saint-Jean type (OMIM:220111, 1/10)
- RPS27: Diamond-Blackfan anemia (ORPHA:124, very rare)
- RIT1 (Ras like without CAAX 1): Noonan syndrome (ORPHA:648, occasional)
- ABCD4: methylmalonic acidemia with homocystinuria, type cblJ (OMIM:614857, 1/2)
- GLI2: Septopreoptic holoprosencephaly (ORPHA:280195, occasional)
- NIPA2: 15q11.2 microdeletion syndrome (ORPHA:261183, very rare)
- EGFR: inflammatory skin and bowel disease, neonatal, 2 (OMIM:616069, 1/1)
- TGDS: Catel-Manzke syndrome (OMIM:616145)
- RPS19: Diamond-Blackfan anemia 1 (OMIM:105650); Diamond-Blackfan anemia (ORPHA:124, very rare)
- BUB1B: Mosaic variegated aneuploidy syndrome (ORPHA:1052, occasional)
- CTCF: CTCF-related neurodevelopmental disorder (ORPHA:363611, occasional); CTCF-related neurodevelopmental disorder (OMIM:615502, 1/4)
- ZEB2: Mowat-Wilson syndrome due to a ZEB2 point mutation (ORPHA:261552, occasional); Mowat-Wilson syndrome due to monosomy 2q22 (ORPHA:261537, occasional)
- TRAF7: cardiac, facial, and digital anomalies with developmental delay (OMIM:618164, 1/7)
- EMILIN1: arterial tortuosity-bone fragility syndrome (OMIM:620908, 1/5)
- RASA2: Noonan syndrome (ORPHA:648, occasional)
- CTNNB1: Osteopathia striata-cranial sclerosis syndrome (ORPHA:2780, occasional)
- ZNF148 (zinc finger protein 148): global developmental delay, absent or hypoplastic corpus callosum, and dysmorphic facies (OMIM:617260, 1/4)
- RPL35: Diamond-Blackfan anemia (ORPHA:124, very rare)
- GATA5: Familial bicuspid aortic valve (ORPHA:402075, very frequent)
- RPS24: Diamond-Blackfan anemia (ORPHA:124, very rare)
- TRRAP: developmental delay with or without dysmorphic facies and autism (OMIM:618454, 2/24)
- FGFR1: Encephalocraniocutaneous lipomatosis (ORPHA:2396, occasional)
- RRAS2: Noonan syndrome (ORPHA:648, occasional)
- SOS2: Noonan syndrome (ORPHA:648, occasional); Noonan syndrome 9 (OMIM:616559, 1/5)
- BUB1: Mosaic variegated aneuploidy syndrome (ORPHA:1052, occasional)
- RPS26: Diamond-Blackfan anemia (ORPHA:124, very rare)
- SOS1: Noonan syndrome (ORPHA:648, occasional)
- UBE3B: oculocerebrofacial syndrome, Kaufman type (OMIM:244450)
- STAG2: Mullegama-Klein-Martinez syndrome (OMIM:301022, very rare)
- NAE1: neurodevelopmental disorder with dysmorphic facies and ischiopubic hypoplasia (OMIM:620210, 1/4)
- SUPT16H: neurodevelopmental disorder with dysmorphic facies and thin corpus callosum (OMIM:619480, 1/5)
- DOHH: neurodevelopmental disorder with microcephaly, cerebral atrophy, and visual impairment (OMIM:620066, 1/5)
- GDF1: congenital heart defects, multiple types, 6 (OMIM:613854)
- RPS20: Diamond-Blackfan anemia (ORPHA:124, very rare)
- MMP2 (matrix metallopeptidase 2): Multicentric osteolysis-nodulosis-arthropathy spectrum (ORPHA:371428, occasional)
- PGM1: PGM1-congenital disorder of glycosylation (OMIM:614921, 1/11)
- CPLANE1: orofaciodigital syndrome type 6 (OMIM:277170, 1/12)
- PAH: Maternal phenylketonuria syndrome (ORPHA:2209, frequent)
- MCTP2 (multiple C2 and transmembrane domain containing 2): Distal deletion 15q syndrome (ORPHA:1596, frequent)
- MEIS2: cardiac malformation, cleft lip/palate, microcephaly, and digital anomalies (OMIM:600987, 1/1)
- PPP1CB: Noonan syndrome-like disorder with loose anagen hair 2 (OMIM:617506, 4/16)
- NIPA1: 15q11.2 microdeletion syndrome (ORPHA:261183, very rare)
- TBX1: conotruncal heart malformations (OMIM:217095)
- CIROP: visceral heterotaxy 12 (OMIM:619702, 1/21)
- ZFX: intellectual developmental disorder, X-linked, syndromic 37 (OMIM:301118, 1/14)
- TBX20: atrial septal defect 4 (OMIM:611363, occasional)
- ABL1: congenital heart defects and skeletal malformations syndrome (OMIM:617602, 1/6)
- RRAS: Noonan syndrome (ORPHA:648, occasional)
- PUF60: Intellectual disability-cardiac anomalies-short stature-joint laxity syndrome (ORPHA:508498, occasional); 8q24.3 microdeletion syndrome (ORPHA:508488, occasional)
- RPS29: Diamond-Blackfan anemia (ORPHA:124, very rare)
- CDON (cell adhesion associated, oncogene regulated): Septopreoptic holoprosencephaly (ORPHA:280195, occasional)
- SPRED2: Noonan syndrome (ORPHA:648, occasional)
- NOTCH1: Familial bicuspid aortic valve (ORPHA:402075, very frequent)
- MKS1: Meckel syndrome, type 1 (OMIM:249000)
- NR2F2: congenital heart defects, multiple types, 4 (OMIM:615779, 1/10)
- DDX3X (DEAD-box helicase 3 X-linked): Toriello-Carey syndrome (ORPHA:3338, very rare)
- ZIC3 (Zic family zinc finger 3): heterotaxy, visceral, 1, X-linked (OMIM:306955, 1/2)
- RPL27: Diamond-Blackfan anemia (ORPHA:124, very rare)
- HRAS: linear nevus sebaceous syndrome (OMIM:163200)
- FOXH1: Septopreoptic holoprosencephaly (ORPHA:280195, occasional)
- SRCAP: Floating-Harbor syndrome (OMIM:136140, 1/13); Floating-Harbor syndrome (ORPHA:2044, very rare)
- TALDO1: Transaldolase deficiency (ORPHA:101028, occasional); transaldolase deficiency (OMIM:606003)
- RPL26: Diamond-Blackfan anemia (ORPHA:124, very rare)
- MAP2K1: Noonan syndrome 1 (OMIM:163950)
- DHCR7: Smith-Lemli-Opitz syndrome (OMIM:270400)
- RPL9: Diamond-Blackfan anemia (ORPHA:124, very rare)
- NSD1: Sotos syndrome (OMIM:117550, 1/8)
- UNC45B: myofibrillar myopathy 11 (OMIM:619178, 2/10)
- BUB3: Mosaic variegated aneuploidy syndrome (ORPHA:1052, occasional)
- SHH: Septopreoptic holoprosencephaly (ORPHA:280195, occasional)
- ZIC2: Septopreoptic holoprosencephaly (ORPHA:280195, occasional)
- GAS1: Septopreoptic holoprosencephaly (ORPHA:280195, occasional)
- MED12: FG syndrome type 1 (ORPHA:93932, occasional); cholestasis-pigmentary retinopathy-cleft palate syndrome (OMIM:301068, 1/4); Hardikar syndrome (ORPHA:1415, frequent)
- ATN1: congenital hypotonia, epilepsy, developmental delay, and digital anomalies (OMIM:618494, 1/8)
- RPL35A (ribosomal protein L35a): Diamond-Blackfan anemia (ORPHA:124, very rare)
- MID1: Opitz GBBB syndrome (ORPHA:2745, occasional)
- BRAF: Noonan syndrome (ORPHA:648, occasional); Noonan syndrome 1 (OMIM:163950)
- GJA5: chromosome 1q21.1 deletion syndrome (OMIM:612474, 1/21)
- RPL31: Diamond-Blackfan anemia (ORPHA:124, very rare)
- HEATR3: Diamond-Blackfan anemia (ORPHA:124, very rare)
- CHD4: Sifrim-Hitz-Weiss syndrome (OMIM:617159, 1/6)
- RNU4ATAC: microcephalic osteodysplastic primordial dwarfism type I (OMIM:210710)
- SF3B2: craniofacial microsomia 1 (OMIM:164210)
- RPS15A: Diamond-Blackfan anemia (ORPHA:124, very rare)
- HYAL2: Muggenthaler-Chowdhury-Chioza syndrome (OMIM:621063, 1/6)
- FLI1: Jacobsen syndrome (ORPHA:2308, occasional)
- AMER1: Osteopathia striata-cranial sclerosis syndrome (ORPHA:2780, occasional)
- RBM8A: thrombocytopenia-absent radius syndrome (OMIM:274000, 1/1)
- ROBO4: Familial bicuspid aortic valve (ORPHA:402075, very frequent)
- WT1: Meacham syndrome (ORPHA:3097, occasional); Meacham Winn Culler Syndrome (OMIM:608978, 2/13)
- KDM5A: El Hayek-Chahrour neurodevelopmental disorder (OMIM:620820, 1/9)
- CEP57: Mosaic variegated aneuploidy syndrome (ORPHA:1052, occasional); mosaic variegated aneuploidy syndrome 2 (OMIM:614114, 1/4)
- RPL5: Diamond-Blackfan anemia (ORPHA:124, very rare)
- GATA6: conotruncal heart malformations (OMIM:217095)
- RPS10: Diamond-Blackfan anemia (ORPHA:124, very rare)
- FBXO22: Tayoun-Maawali syndrome (OMIM:621184, 1/1)
- CDK8: intellectual developmental disorder with hypotonia and behavioral abnormalities (OMIM:618748, 1/12)
- RNU4-2: neurodevelopmental disorder with hypotonia, brain anomalies, distinctive facies, and absent language (OMIM:620851, 1/11)
- SMAD4 (SMAD family member 4): Myhre syndrome (OMIM:139210)
- ELN: Autosomal dominant cutis laxa (ORPHA:90348, occasional)
- RPL8: Diamond-Blackfan anemia (ORPHA:124, very rare)
- KMT2D: Kabuki syndrome (ORPHA:2322, frequent); Kabuki syndrome 1 (OMIM:147920, 4/36)
- FBLN5: Autosomal dominant cutis laxa (ORPHA:90348, occasional)
- KDM6A: Kabuki syndrome (ORPHA:2322, frequent); Kabuki syndrome 2 (OMIM:300867, 8/60); Kabuki syndrome 1 (OMIM:147920, 4/36)
- DISP1: Septopreoptic holoprosencephaly (ORPHA:280195, occasional)
- TUBG1: 15q11.2 microdeletion syndrome (ORPHA:261183, very rare)
- NKX2-5: Familial bicuspid aortic valve (ORPHA:402075, very frequent); conotruncal heart malformations (OMIM:217095)
- STRA6: microphthalmia, syndromic 9 (OMIM:601186)
- RPS7 (ribosomal protein S7): Diamond-Blackfan anemia (ORPHA:124, very rare)
- EP300: Rubinstein-Taybi syndrome due to EP300 haploinsufficiency (ORPHA:353284, very rare); Rubinstein-Taybi syndrome due to CREBBP mutations (OMIM:180849, 1/5)
- JAG1 (jagged canonical Notch ligand 1): Alagille syndrome due to a JAG1 point mutation (OMIM:118450)
- ALDH18A1: Autosomal dominant cutis laxa (ORPHA:90348, occasional)
- WDPCP: heart defect - tongue hamartoma - polysyndactyly syndrome (OMIM:217085, 1/1)
- RPL15: Diamond-Blackfan anemia (ORPHA:124, very rare)
- NODAL: heterotaxy, visceral, 5, autosomal (OMIM:270100, 1/14); Septopreoptic holoprosencephaly (ORPHA:280195, occasional)
- LZTR1: Noonan syndrome 10 (OMIM:616564, 1/13); Noonan syndrome (ORPHA:648, occasional); Noonan syndrome 2 (OMIM:605275)
- NRAS (NRAS proto-oncogene, GTPase): Noonan syndrome 6 (OMIM:613224, 1/13); linear nevus sebaceous syndrome (OMIM:163200); Noonan syndrome (ORPHA:648, occasional)
- GATA1 (GATA binding protein 1): Diamond-Blackfan anemia (ORPHA:124, very rare)
- RPL11 (ribosomal protein L11): Diamond-Blackfan anemia (ORPHA:124, very rare)
- WAC: Facial dysmorphism-developmental delay-behavioral abnormalities syndrome due to 10p11.21p12.31 microdeletion (ORPHA:284169, occasional)
- GLI3: Pallister-Hall syndrome (ORPHA:672, occasional)

Further genes annotated to more specific terms (2):
CIROZ ALG3
